Organism: Homo sapiens
Source: Gene Ontology annotations
Aspect: biological process
Evidence codes: IDA direct assay

Genes annotated directly (1):
- PRKCA (protein kinase C alpha): involved in, IDA PMID:25313067

GO term: positive regulation of angiotensin-activated signaling pathway
Any process that activates or increases the frequency, rate or extent of the angiotensin-activated signaling pathway.
Identifier: GO:0110063
Parent terms: is a positive regulation of G protein-coupled receptor signaling pathway; is a regulation of angiotensin-activated signaling pathway
Regulates: positively regulates angiotensin-activated signaling pathway
